Phenotype: small vacuoles during vegetative growth
Species: Schizosaccharomyces pombe
Database: PomBase single-locus phenotype annotations
Description: A cell phenotype observed in the vegetative growth phase of the life cycle in which vacuoles are smaller than normal.
Identifier: FYPO:0002788
Synonyms: decreased vacuole size during vegetative growth; reduced vacuole size during vegetative growth
Parent terms: is a abnormal vacuolar morphology during vegetative growth; is a small vacuoles

Genes whose perturbation gives this phenotype (13):
- wat1 (TOR complex subunit Wat1): wat1delta (deletion, microscopy) PMID:29699848; wat1-17 (amino_acid_mutation, Not assayed or wild type, microscopy) PMID:29699848; pop3-S116A (amino_acid_mutation, Not assayed or wild type, microscopy) PMID:29699848
- lvs1 (beige protein 1): lvs1+ (wild_type, Overexpression, microscopy) PMID:28944093
- ptn1 (phosphatidylinositol-3,4,5-trisphosphate3-phosphatase Ptn1): ptn1delta (deletion, microscopy) PMID:15249580
- ric1 (Rab-specific(Ryh1/Ypt6) Ric1-Rgp1 guanyl-nucleotide exchange factor subunit Ric1/Sat4): ric1delta (deletion, microscopy) PMID:21035342; ric1delta (deletion, microscopy) PMID:20623139
- erg2 (C-8 sterol isomerase Erg2): erg2delta (deletion, microscopy) PMID:18310029
- ryh1 (Rab family GTPase Ryh1): ryh1delta (deletion, microscopy) PMID:21035342
- erg4 (C-24(28) sterol reductase Erg4): erg4delta (deletion, microscopy) PMID:18310029
- avt3 (vacuolar amino acid transmembrane transporter Avt3): avt3+ (wild_type, Overexpression, microscopy) PMID:26083598
- vps1 (dynamin family protein Vps1): vps1delta (deletion, microscopy) PMID:19643199; vps1-delta251 (partial_amino_acid_deletion, Not assayed or wild type, microscopy) PMID:19643199; vps1-K40A (amino_acid_mutation, Not assayed or wild type, microscopy) PMID:19643199
- gad8 (serine/threonine protein kinase (AGC family) Gad8): gad8delta (deletion, microscopy) PMID:21035342
- tor1 (TORC2 serine/threonine protein kinase Tor1): tor1delta (deletion, microscopy) PMID:21035342
- rgp1 (protein sat1): rgp1delta (deletion, microscopy) PMID:21035342
- apm1 (AP-1 complex subunit mu): apm1delta (deletion, microscopy) PMID:27974503
